# primary ciliary dyskinesia 37

Organism: Danio rerio
Source: Alliance of Genome Resources disease annotations
Evidence codes: IEA electronic annotation

A primary ciliary dyskinesia that has material basis in homozygous mutation in the DNAH1 gene on chromosome 3p21.

Associated genes (1):
- dnah1 (dynein, axonemal, heavy chain 1): implicated via orthology, IEA based on DNAH1 (Hsa)

Identifier: DOID:0080266
Parent terms: is a primary ciliary dyskinesia
